Organism: Homo sapiens
Source: Human Reference Atlas ASCT+B tables
Organ: uterus
References: https://doi.org/10.1101/2021.01.02.425073

Gene markers (3):
ACTA2, ACTG2, MYH11

Cell type: uterine smooth muscle type II cell, uterus
Located in: outer uterine myometrium; stratum basalis
